ARNT (aryl hydrocarbon receptor nuclear translocator)
Homo sapiens, TransmiR v3, ChIP-seq

Level 1: binding at a predicted promoter (346):
hsa-mir-10392 hsa-mir-10394 hsa-mir-10396a hsa-mir-10396b hsa-mir-10397 hsa-mir-10398 hsa-mir-10400 hsa-mir-10401 hsa-mir-10523 hsa-mir-107 hsa-mir-10a hsa-mir-11401 hsa-mir-1179 hsa-mir-1184-1 hsa-mir-1184-2 hsa-mir-1184-3 hsa-mir-1205 hsa-mir-1206 hsa-mir-1207 hsa-mir-12119 hsa-mir-12121 hsa-mir-12127 hsa-mir-12128 hsa-mir-12132 hsa-mir-12135
hsa-mir-12136 hsa-mir-1225 hsa-mir-1228 hsa-mir-1231 hsa-mir-1234 hsa-mir-124-3 hsa-mir-1250 hsa-mir-1266 hsa-mir-1268a hsa-mir-128-2 hsa-mir-1283-1 hsa-mir-1289-1 hsa-mir-129-2 hsa-mir-1296 hsa-mir-1302-10 hsa-mir-1302-3 hsa-mir-1302-7 hsa-mir-1305 hsa-mir-130a hsa-mir-130b hsa-mir-132 hsa-mir-1323 hsa-mir-138-1 hsa-mir-146b hsa-mir-149
hsa-mir-153-2 hsa-mir-1538 hsa-mir-15b hsa-mir-16-2 hsa-mir-181a-2 hsa-mir-181b-2 hsa-mir-184 hsa-mir-1843 hsa-mir-190a hsa-mir-190b hsa-mir-191 hsa-mir-193b hsa-mir-196a-1 hsa-mir-197 hsa-mir-1972-1 hsa-mir-203b hsa-mir-204 hsa-mir-21 hsa-mir-2116 hsa-mir-212 hsa-mir-219a-1 hsa-mir-2355 hsa-mir-23b hsa-mir-24-1 hsa-mir-2467
hsa-mir-26a-1 hsa-mir-26a-2 hsa-mir-26b hsa-mir-27b hsa-mir-296 hsa-mir-298 hsa-mir-301b hsa-mir-3122 hsa-mir-3124 hsa-mir-3128 hsa-mir-3134 hsa-mir-3143 hsa-mir-3145 hsa-mir-3147 hsa-mir-3155b hsa-mir-3159 hsa-mir-3166 hsa-mir-3178 hsa-mir-3180-1 hsa-mir-3180-2 hsa-mir-3180-3 hsa-mir-3180-4 hsa-mir-3180-5 hsa-mir-3184 hsa-mir-3188
hsa-mir-3197 hsa-mir-3202-2 hsa-mir-320b-1 hsa-mir-330 hsa-mir-338 hsa-mir-33b hsa-mir-342 hsa-mir-34a hsa-mir-3529 hsa-mir-3605 hsa-mir-3622b hsa-mir-3648-1 hsa-mir-3648-2 hsa-mir-3649 hsa-mir-3657 hsa-mir-365a hsa-mir-3661 hsa-mir-3663 hsa-mir-3667 hsa-mir-3678 hsa-mir-3679 hsa-mir-3688-2 hsa-mir-3692 hsa-mir-371b hsa-mir-3908
hsa-mir-3913-1 hsa-mir-3913-2 hsa-mir-3919 hsa-mir-3926-2 hsa-mir-3975 hsa-mir-3978 hsa-mir-422a hsa-mir-425 hsa-mir-4256 hsa-mir-4258 hsa-mir-4259 hsa-mir-4260 hsa-mir-4285 hsa-mir-4299 hsa-mir-4304 hsa-mir-4308 hsa-mir-4312 hsa-mir-4322 hsa-mir-4425 hsa-mir-4429 hsa-mir-4440 hsa-mir-4441 hsa-mir-4442 hsa-mir-4464 hsa-mir-4465
hsa-mir-4472-2 hsa-mir-4473 hsa-mir-4474 hsa-mir-4477a hsa-mir-4477b hsa-mir-4480 hsa-mir-4492 hsa-mir-4503 hsa-mir-4505 hsa-mir-4507 hsa-mir-4508 hsa-mir-4513 hsa-mir-4514 hsa-mir-4516 hsa-mir-4518 hsa-mir-4520-2 hsa-mir-4522 hsa-mir-4529 hsa-mir-4530 hsa-mir-4537 hsa-mir-4538 hsa-mir-4539 hsa-mir-455 hsa-mir-4638 hsa-mir-4640
hsa-mir-4660 hsa-mir-4665 hsa-mir-4666a hsa-mir-4667 hsa-mir-4674 hsa-mir-4681 hsa-mir-4686 hsa-mir-4692 hsa-mir-4697 hsa-mir-4698 hsa-mir-4701 hsa-mir-4712 hsa-mir-4715 hsa-mir-4716 hsa-mir-4726 hsa-mir-4728 hsa-mir-4729 hsa-mir-4733 hsa-mir-4734 hsa-mir-4737 hsa-mir-4739 hsa-mir-4746 hsa-mir-4751 hsa-mir-4754 hsa-mir-4758
hsa-mir-4761 hsa-mir-4764 hsa-mir-4767 hsa-mir-4774 hsa-mir-4793 hsa-mir-4797 hsa-mir-4802 hsa-mir-4804 hsa-mir-483 hsa-mir-486-1 hsa-mir-492 hsa-mir-498 hsa-mir-4999 hsa-mir-5002 hsa-mir-5004 hsa-mir-5087 hsa-mir-5088 hsa-mir-5093 hsa-mir-512-1 hsa-mir-512-2 hsa-mir-515-1 hsa-mir-515-2 hsa-mir-5186 hsa-mir-5188 hsa-mir-5189
hsa-mir-5192 hsa-mir-519c hsa-mir-519e hsa-mir-520a hsa-mir-520e hsa-mir-520f hsa-mir-526b hsa-mir-548ak hsa-mir-548al hsa-mir-548ap hsa-mir-548c hsa-mir-548e hsa-mir-548f-3 hsa-mir-548h-2 hsa-mir-548o hsa-mir-548q hsa-mir-548u hsa-mir-548v hsa-mir-548z hsa-mir-551a hsa-mir-557 hsa-mir-561 hsa-mir-563 hsa-mir-564 hsa-mir-568
hsa-mir-5684 hsa-mir-5693 hsa-mir-5696 hsa-mir-570 hsa-mir-5700 hsa-mir-5704 hsa-mir-5707 hsa-mir-5708 hsa-mir-5787 hsa-mir-583 hsa-mir-595 hsa-mir-598 hsa-mir-603 hsa-mir-604 hsa-mir-607 hsa-mir-608 hsa-mir-6081 hsa-mir-6083 hsa-mir-6089-1 hsa-mir-6090 hsa-mir-6129 hsa-mir-6131 hsa-mir-6132 hsa-mir-620 hsa-mir-626
hsa-mir-632 hsa-mir-639 hsa-mir-642a hsa-mir-648 hsa-mir-651 hsa-mir-6510 hsa-mir-6511a-2 hsa-mir-6513 hsa-mir-6515 hsa-mir-652 hsa-mir-657 hsa-mir-659 hsa-mir-663a hsa-mir-670 hsa-mir-6715b hsa-mir-6717 hsa-mir-6721 hsa-mir-6724-1 hsa-mir-6724-2 hsa-mir-6724-3 hsa-mir-6724-4 hsa-mir-6726 hsa-mir-6731 hsa-mir-6736 hsa-mir-6737
hsa-mir-6740 hsa-mir-6745 hsa-mir-6757 hsa-mir-6765 hsa-mir-6770-2 hsa-mir-6772 hsa-mir-6777 hsa-mir-6782 hsa-mir-6784 hsa-mir-6785 hsa-mir-6796 hsa-mir-6799 hsa-mir-6815 hsa-mir-6821 hsa-mir-6828 hsa-mir-6829 hsa-mir-6859-1 hsa-mir-6859-2 hsa-mir-6860 hsa-mir-6863 hsa-mir-6872 hsa-mir-6880 hsa-mir-6887 hsa-mir-7-1 hsa-mir-7-2
hsa-mir-7112 hsa-mir-7155 hsa-mir-718 hsa-mir-766 hsa-mir-7845 hsa-mir-7847 hsa-mir-7850 hsa-mir-7855 hsa-mir-8075 hsa-mir-8076 hsa-mir-8089 hsa-mir-887 hsa-mir-9-1 hsa-mir-9-3 hsa-mir-938 hsa-mir-942 hsa-mir-9898 hsa-mir-9899 hsa-mir-9902-1 hsa-mir-9902-2 hsa-mir-9986

Level 2: binding at a promoter supported by high-throughput data (589):
hsa-let-7a-1, hsa-let-7c, hsa-let-7d, hsa-let-7e, hsa-let-7f-1, hsa-let-7g, hsa-let-7i, hsa-mir-101-1, hsa-mir-101-2, hsa-mir-103a-1, hsa-mir-106b, hsa-mir-1180, hsa-mir-1183, hsa-mir-1199, hsa-mir-1204, hsa-mir-1224, hsa-mir-1226, hsa-mir-1227, hsa-mir-1233-1, hsa-mir-1233-2, hsa-mir-1236, hsa-mir-1237, hsa-mir-1243, hsa-mir-1244-1, hsa-mir-1248,
hsa-mir-1254-1, hsa-mir-1255a, hsa-mir-1255b-2, hsa-mir-125a, hsa-mir-125b-2, hsa-mir-1268b, hsa-mir-1271, hsa-mir-1273c, hsa-mir-1273d, hsa-mir-1273f, hsa-mir-1273g, hsa-mir-1273h, hsa-mir-1276, hsa-mir-1278, hsa-mir-1282, hsa-mir-1284, hsa-mir-1287, hsa-mir-1290, hsa-mir-1291, hsa-mir-1292, hsa-mir-1293, hsa-mir-1302-11, hsa-mir-1302-4, hsa-mir-1303, hsa-mir-1304,
hsa-mir-1306, hsa-mir-1307, hsa-mir-1322, hsa-mir-1343, hsa-mir-140, hsa-mir-141, hsa-mir-1469, hsa-mir-146a, hsa-mir-147b, hsa-mir-148a, hsa-mir-151a, hsa-mir-152, hsa-mir-1537, hsa-mir-1539, hsa-mir-155, hsa-mir-15a, hsa-mir-16-1, hsa-mir-17, hsa-mir-181c, hsa-mir-181d, hsa-mir-182, hsa-mir-1825, hsa-mir-183, hsa-mir-188, hsa-mir-18a,
hsa-mir-1908, hsa-mir-1910, hsa-mir-1913, hsa-mir-1914, hsa-mir-1915, hsa-mir-193a, hsa-mir-194-1, hsa-mir-19a, hsa-mir-19b-1, hsa-mir-200a, hsa-mir-200b, hsa-mir-200c, hsa-mir-203a, hsa-mir-205, hsa-mir-20a, hsa-mir-210, hsa-mir-211, hsa-mir-215, hsa-mir-22, hsa-mir-2277, hsa-mir-2278, hsa-mir-25, hsa-mir-28, hsa-mir-2909, hsa-mir-29b-2,
hsa-mir-29c, hsa-mir-301a, hsa-mir-3064, hsa-mir-30b, hsa-mir-30c-1, hsa-mir-30d, hsa-mir-30e, hsa-mir-3115, hsa-mir-3116-1, hsa-mir-3119-2, hsa-mir-3121, hsa-mir-3125, hsa-mir-3127, hsa-mir-3130-2, hsa-mir-3132, hsa-mir-3133, hsa-mir-3135a, hsa-mir-3136, hsa-mir-3137, hsa-mir-3138, hsa-mir-3139, hsa-mir-3140, hsa-mir-3142, hsa-mir-3146, hsa-mir-3150a,
hsa-mir-3153, hsa-mir-3155a, hsa-mir-3158-1, hsa-mir-3160-1, hsa-mir-3162, hsa-mir-3163, hsa-mir-3164, hsa-mir-3165, hsa-mir-3173, hsa-mir-3176, hsa-mir-3177, hsa-mir-3179-1, hsa-mir-3179-4, hsa-mir-3192, hsa-mir-3193, hsa-mir-3196, hsa-mir-3198-2, hsa-mir-3199-2, hsa-mir-32, hsa-mir-320a, hsa-mir-320b-2, hsa-mir-324, hsa-mir-326, hsa-mir-339, hsa-mir-33a,
hsa-mir-340, hsa-mir-345, hsa-mir-3613, hsa-mir-3614, hsa-mir-3618, hsa-mir-3619, hsa-mir-362, hsa-mir-3620, hsa-mir-3621, hsa-mir-3651, hsa-mir-3652, hsa-mir-3653, hsa-mir-3654, hsa-mir-3655, hsa-mir-3656, hsa-mir-3658, hsa-mir-365b, hsa-mir-3662, hsa-mir-3666, hsa-mir-3671, hsa-mir-3677, hsa-mir-3680-1, hsa-mir-3680-2, hsa-mir-3684, hsa-mir-375,
hsa-mir-378a, hsa-mir-378d-2, hsa-mir-3909, hsa-mir-3910-2, hsa-mir-3912, hsa-mir-3916, hsa-mir-3917, hsa-mir-3922, hsa-mir-3926-1, hsa-mir-3936, hsa-mir-3939, hsa-mir-3940, hsa-mir-3941, hsa-mir-3942, hsa-mir-3944, hsa-mir-3972, hsa-mir-3973, hsa-mir-423, hsa-mir-424, hsa-mir-4263, hsa-mir-4281, hsa-mir-429, hsa-mir-4292, hsa-mir-4293, hsa-mir-4295,
hsa-mir-4315-1, hsa-mir-4315-2, hsa-mir-4320, hsa-mir-4326, hsa-mir-4421, hsa-mir-4422, hsa-mir-4434, hsa-mir-4436b-1, hsa-mir-4438, hsa-mir-4444-1, hsa-mir-4448, hsa-mir-4449, hsa-mir-4452, hsa-mir-4453, hsa-mir-4457, hsa-mir-4458, hsa-mir-4459, hsa-mir-4467, hsa-mir-4469, hsa-mir-4470, hsa-mir-4479, hsa-mir-4485, hsa-mir-4498, hsa-mir-4499, hsa-mir-449a,
hsa-mir-449b, hsa-mir-449c, hsa-mir-4500, hsa-mir-4504, hsa-mir-4506, hsa-mir-450a-1, hsa-mir-450a-2, hsa-mir-450b, hsa-mir-4511, hsa-mir-4512, hsa-mir-4515, hsa-mir-4517, hsa-mir-4519, hsa-mir-4523, hsa-mir-4525, hsa-mir-454, hsa-mir-4633, hsa-mir-4635, hsa-mir-4639, hsa-mir-4641, hsa-mir-4642, hsa-mir-4644, hsa-mir-4646, hsa-mir-4647, hsa-mir-4648,
hsa-mir-4651, hsa-mir-4653, hsa-mir-4654, hsa-mir-4655, hsa-mir-4657, hsa-mir-4659a, hsa-mir-4663, hsa-mir-4664, hsa-mir-4668, hsa-mir-4669, hsa-mir-4672, hsa-mir-4673, hsa-mir-4677, hsa-mir-4680, hsa-mir-4685, hsa-mir-4688, hsa-mir-4690, hsa-mir-4691, hsa-mir-4695, hsa-mir-4700, hsa-mir-4706, hsa-mir-4709, hsa-mir-4714, hsa-mir-4720, hsa-mir-4721,
hsa-mir-4723, hsa-mir-4724, hsa-mir-4725, hsa-mir-4727, hsa-mir-4730, hsa-mir-4738, hsa-mir-4741, hsa-mir-4742, hsa-mir-4744, hsa-mir-4745, hsa-mir-4749, hsa-mir-4750, hsa-mir-4755, hsa-mir-4756, hsa-mir-4760, hsa-mir-4765, hsa-mir-4771-2, hsa-mir-4777, hsa-mir-4779, hsa-mir-4781, hsa-mir-4782, hsa-mir-4784, hsa-mir-4786, hsa-mir-4795, hsa-mir-4796,
hsa-mir-4800, hsa-mir-484, hsa-mir-489, hsa-mir-491, hsa-mir-499a, hsa-mir-5000, hsa-mir-5001, hsa-mir-5009, hsa-mir-500a, hsa-mir-500b, hsa-mir-501, hsa-mir-5010, hsa-mir-502, hsa-mir-503, hsa-mir-5047, hsa-mir-5089, hsa-mir-5090, hsa-mir-5091, hsa-mir-5094, hsa-mir-5095, hsa-mir-5191, hsa-mir-5194, hsa-mir-532, hsa-mir-542, hsa-mir-544b,
hsa-mir-548a-3, hsa-mir-548aa-2, hsa-mir-548ac, hsa-mir-548ar, hsa-mir-548at, hsa-mir-548b, hsa-mir-548d-1, hsa-mir-548f-2, hsa-mir-548j, hsa-mir-548k, hsa-mir-548l, hsa-mir-548n, hsa-mir-548o-2, hsa-mir-548p, hsa-mir-548s, hsa-mir-550a-1, hsa-mir-550a-2, hsa-mir-550a-3, hsa-mir-554, hsa-mir-555, hsa-mir-556, hsa-mir-558, hsa-mir-5581, hsa-mir-5582, hsa-mir-5584,
hsa-mir-5585, hsa-mir-5586, hsa-mir-5587, hsa-mir-5588, hsa-mir-559, hsa-mir-562, hsa-mir-567, hsa-mir-5687, hsa-mir-569, hsa-mir-5690, hsa-mir-5692b, hsa-mir-5695, hsa-mir-5697, hsa-mir-5706, hsa-mir-571, hsa-mir-574, hsa-mir-576, hsa-mir-578, hsa-mir-579, hsa-mir-580, hsa-mir-581, hsa-mir-582, hsa-mir-586, hsa-mir-589, hsa-mir-590,
hsa-mir-591, hsa-mir-593, hsa-mir-600, hsa-mir-601, hsa-mir-6070, hsa-mir-6075, hsa-mir-6079, hsa-mir-609, hsa-mir-611, hsa-mir-612, hsa-mir-6124, hsa-mir-6125, hsa-mir-613, hsa-mir-614, hsa-mir-616, hsa-mir-619, hsa-mir-621, hsa-mir-623, hsa-mir-624, hsa-mir-625, hsa-mir-628, hsa-mir-629, hsa-mir-630, hsa-mir-635, hsa-mir-636,
hsa-mir-640, hsa-mir-643, hsa-mir-644a, hsa-mir-647, hsa-mir-6500, hsa-mir-6501, hsa-mir-6504, hsa-mir-6506, hsa-mir-6508, hsa-mir-6509, hsa-mir-6511a-1, hsa-mir-6511b-1, hsa-mir-6511b-2, hsa-mir-6514, hsa-mir-6516, hsa-mir-653, hsa-mir-658, hsa-mir-660, hsa-mir-661, hsa-mir-664a, hsa-mir-664b, hsa-mir-671, hsa-mir-6719, hsa-mir-6728, hsa-mir-6730,
hsa-mir-6732, hsa-mir-6733, hsa-mir-6734, hsa-mir-6735, hsa-mir-6741, hsa-mir-6743, hsa-mir-6746, hsa-mir-6747, hsa-mir-6748, hsa-mir-6749, hsa-mir-675, hsa-mir-6750, hsa-mir-6751, hsa-mir-6752, hsa-mir-6753, hsa-mir-6754, hsa-mir-6755, hsa-mir-6758, hsa-mir-6759, hsa-mir-6762, hsa-mir-6764, hsa-mir-6766, hsa-mir-6767, hsa-mir-6768, hsa-mir-6769a,
hsa-mir-6770-1, hsa-mir-6770-3, hsa-mir-6773, hsa-mir-6775, hsa-mir-6776, hsa-mir-6778, hsa-mir-6779, hsa-mir-6780a, hsa-mir-6780b, hsa-mir-6781, hsa-mir-6783, hsa-mir-6786, hsa-mir-6787, hsa-mir-6789, hsa-mir-6792, hsa-mir-6797, hsa-mir-6798, hsa-mir-6801, hsa-mir-6802, hsa-mir-6803, hsa-mir-6804, hsa-mir-6806, hsa-mir-6807, hsa-mir-6810, hsa-mir-6811,
hsa-mir-6812, hsa-mir-6813, hsa-mir-6814, hsa-mir-6816, hsa-mir-6817, hsa-mir-6818, hsa-mir-6822, hsa-mir-6823, hsa-mir-6824, hsa-mir-6825, hsa-mir-6826, hsa-mir-6827, hsa-mir-6830, hsa-mir-6831, hsa-mir-6832, hsa-mir-6833, hsa-mir-6835, hsa-mir-6836, hsa-mir-6837, hsa-mir-6838, hsa-mir-6839, hsa-mir-6840, hsa-mir-6841, hsa-mir-6842, hsa-mir-6843,
hsa-mir-6844, hsa-mir-6845, hsa-mir-6846, hsa-mir-6847, hsa-mir-6848, hsa-mir-6849, hsa-mir-6850, hsa-mir-6852, hsa-mir-6853, hsa-mir-6854, hsa-mir-6855, hsa-mir-6856, hsa-mir-6857, hsa-mir-6859-3, hsa-mir-6861, hsa-mir-6862-1, hsa-mir-6862-2, hsa-mir-6866, hsa-mir-6867, hsa-mir-6868, hsa-mir-6869, hsa-mir-6870, hsa-mir-6871, hsa-mir-6874, hsa-mir-6876,
hsa-mir-6878, hsa-mir-6879, hsa-mir-6881, hsa-mir-6882, hsa-mir-6883, hsa-mir-6886, hsa-mir-6888, hsa-mir-6891, hsa-mir-6893, hsa-mir-6894, hsa-mir-6895, hsa-mir-7106, hsa-mir-7107, hsa-mir-7109, hsa-mir-711, hsa-mir-7110, hsa-mir-7111, hsa-mir-7113, hsa-mir-7114, hsa-mir-7150, hsa-mir-7161, hsa-mir-744, hsa-mir-761, hsa-mir-762, hsa-mir-7641-2,
hsa-mir-765, hsa-mir-769, hsa-mir-7704, hsa-mir-7705, hsa-mir-7843, hsa-mir-7851, hsa-mir-7854, hsa-mir-7974, hsa-mir-7976, hsa-mir-8055, hsa-mir-8063, hsa-mir-8064, hsa-mir-8066, hsa-mir-8072, hsa-mir-8082, hsa-mir-8085, hsa-mir-8086, hsa-mir-8485, hsa-mir-877, hsa-mir-9-2, hsa-mir-921, hsa-mir-922, hsa-mir-92a-1, hsa-mir-92b, hsa-mir-93,
hsa-mir-933, hsa-mir-937, hsa-mir-939, hsa-mir-940, hsa-mir-941-1, hsa-mir-941-2, hsa-mir-941-3, hsa-mir-941-4, hsa-mir-941-5, hsa-mir-943, hsa-mir-95, hsa-mir-96, hsa-mir-99a, hsa-mir-99b
